recycling endosome (GO:0055037)
Homo sapiens, miEAA, GO Annotations indirect mature

microRNAs (1288):
hsa-let-7a-2-3p hsa-let-7a-5p hsa-let-7b-5p hsa-let-7c-5p hsa-let-7d-5p hsa-let-7e-5p hsa-let-7f-2-3p hsa-let-7f-5p hsa-let-7g-3p hsa-let-7g-5p hsa-let-7i-5p hsa-miR-1-3p hsa-miR-100-3p hsa-miR-101-3p hsa-miR-103a-3p hsa-miR-105-5p hsa-miR-106a-3p hsa-miR-106a-5p hsa-miR-106b-5p hsa-miR-107 hsa-miR-10a-5p hsa-miR-10b-5p hsa-miR-1185-1-3p hsa-miR-1185-2-3p hsa-miR-1185-5p
hsa-miR-1193 hsa-miR-1197 hsa-miR-1199-5p hsa-miR-1207-3p hsa-miR-122-5p hsa-miR-1225-3p hsa-miR-1226-3p hsa-miR-1226-5p hsa-miR-1227-3p hsa-miR-1228-3p hsa-miR-1229-3p hsa-miR-1229-5p hsa-miR-122b-5p hsa-miR-1233-5p hsa-miR-1234-3p hsa-miR-1236-3p hsa-miR-1237-5p hsa-miR-1238-3p hsa-miR-124-3p hsa-miR-124-5p hsa-miR-1244 hsa-miR-1245a hsa-miR-1245b-3p hsa-miR-1247-3p hsa-miR-1248
hsa-miR-1250-3p hsa-miR-1250-5p hsa-miR-1251-3p hsa-miR-1252-3p hsa-miR-1258 hsa-miR-125a-5p hsa-miR-125b-2-3p hsa-miR-125b-5p hsa-miR-126-5p hsa-miR-1260a hsa-miR-1260b hsa-miR-1262 hsa-miR-1266-3p hsa-miR-1266-5p hsa-miR-1267 hsa-miR-1269a hsa-miR-1269b hsa-miR-127-5p hsa-miR-1270 hsa-miR-1271-3p hsa-miR-1273h-5p hsa-miR-1275 hsa-miR-1276 hsa-miR-1277-5p hsa-miR-128-3p
hsa-miR-1283 hsa-miR-1285-3p hsa-miR-1286 hsa-miR-129-5p hsa-miR-1292-3p hsa-miR-1293 hsa-miR-1294 hsa-miR-1295b-5p hsa-miR-1298-3p hsa-miR-1299 hsa-miR-1301-3p hsa-miR-1302 hsa-miR-1303 hsa-miR-1304-3p hsa-miR-1305 hsa-miR-1306-5p hsa-miR-1307-3p hsa-miR-130a-3p hsa-miR-130b-3p hsa-miR-130b-5p hsa-miR-132-3p hsa-miR-132-5p hsa-miR-1321 hsa-miR-1323 hsa-miR-1324
hsa-miR-133a-3p hsa-miR-1343-5p hsa-miR-136-5p hsa-miR-138-1-3p hsa-miR-138-2-3p hsa-miR-138-5p hsa-miR-139-3p hsa-miR-140-5p hsa-miR-141-5p hsa-miR-142-3p hsa-miR-142-5p hsa-miR-143-3p hsa-miR-143-5p hsa-miR-144-3p hsa-miR-145-5p hsa-miR-1468-3p hsa-miR-146a-5p hsa-miR-146b-5p hsa-miR-1470 hsa-miR-148a-3p hsa-miR-148b-3p hsa-miR-149-3p hsa-miR-149-5p hsa-miR-150-5p hsa-miR-151a-5p
hsa-miR-151b hsa-miR-152-3p hsa-miR-152-5p hsa-miR-153-5p hsa-miR-1537-3p hsa-miR-1538 hsa-miR-154-3p hsa-miR-155-3p hsa-miR-155-5p hsa-miR-15a-5p hsa-miR-15b-3p hsa-miR-15b-5p hsa-miR-16-2-3p hsa-miR-16-5p hsa-miR-17-3p hsa-miR-17-5p hsa-miR-181a-5p hsa-miR-181b-5p hsa-miR-181c-3p hsa-miR-181c-5p hsa-miR-181d-5p hsa-miR-182-3p hsa-miR-182-5p hsa-miR-1825 hsa-miR-1827
hsa-miR-183-3p hsa-miR-183-5p hsa-miR-184 hsa-miR-185-5p hsa-miR-186-3p hsa-miR-186-5p hsa-miR-187-3p hsa-miR-187-5p hsa-miR-188-3p hsa-miR-18a-3p hsa-miR-18a-5p hsa-miR-1908-5p hsa-miR-190a-3p hsa-miR-1910-3p hsa-miR-1912-3p hsa-miR-1913 hsa-miR-1914-3p hsa-miR-1915-5p hsa-miR-192-3p hsa-miR-192-5p hsa-miR-193b-3p hsa-miR-193b-5p hsa-miR-195-3p hsa-miR-195-5p hsa-miR-196a-3p
hsa-miR-196a-5p hsa-miR-196b-5p hsa-miR-197-3p hsa-miR-197-5p hsa-miR-1972 hsa-miR-1976 hsa-miR-198 hsa-miR-199a-5p hsa-miR-199b-5p hsa-miR-19a-3p hsa-miR-19b-3p hsa-miR-200a-3p hsa-miR-200b-3p hsa-miR-200c-3p hsa-miR-200c-5p hsa-miR-202-3p hsa-miR-202-5p hsa-miR-203a-3p hsa-miR-203a-5p hsa-miR-203b-3p hsa-miR-204-5p hsa-miR-205-3p hsa-miR-205-5p hsa-miR-2054 hsa-miR-206
hsa-miR-20a-5p hsa-miR-20b-3p hsa-miR-20b-5p hsa-miR-21-5p hsa-miR-210-3p hsa-miR-211-3p hsa-miR-211-5p hsa-miR-2110 hsa-miR-2114-5p hsa-miR-2115-3p hsa-miR-2116-3p hsa-miR-2117 hsa-miR-214-3p hsa-miR-214-5p hsa-miR-215-3p hsa-miR-215-5p hsa-miR-216a-5p hsa-miR-216b-3p hsa-miR-217-5p hsa-miR-218-5p hsa-miR-219a-2-3p hsa-miR-219b-3p hsa-miR-22-3p hsa-miR-22-5p hsa-miR-221-3p
hsa-miR-222-3p hsa-miR-223-3p hsa-miR-223-5p hsa-miR-224-3p hsa-miR-2276-3p hsa-miR-2276-5p hsa-miR-2392 hsa-miR-23a-5p hsa-miR-23b-3p hsa-miR-23b-5p hsa-miR-24-3p hsa-miR-2467-3p hsa-miR-25-3p hsa-miR-25-5p hsa-miR-2681-3p hsa-miR-2681-5p hsa-miR-2682-5p hsa-miR-26a-1-3p hsa-miR-26a-2-3p hsa-miR-26a-5p hsa-miR-26b-5p hsa-miR-27a-3p hsa-miR-27a-5p hsa-miR-27b-3p hsa-miR-27b-5p
hsa-miR-28-3p hsa-miR-28-5p hsa-miR-2861 hsa-miR-296-5p hsa-miR-297 hsa-miR-298 hsa-miR-299-5p hsa-miR-29a-3p hsa-miR-29a-5p hsa-miR-29b-3p hsa-miR-29c-3p hsa-miR-301a-3p hsa-miR-301b-3p hsa-miR-302a-3p hsa-miR-302b-3p hsa-miR-302b-5p hsa-miR-302c-3p hsa-miR-302c-5p hsa-miR-302d-3p hsa-miR-302d-5p hsa-miR-302e hsa-miR-302f hsa-miR-3065-3p hsa-miR-3065-5p hsa-miR-3074-3p
hsa-miR-3074-5p hsa-miR-30a-3p hsa-miR-30a-5p hsa-miR-30b-3p hsa-miR-30b-5p hsa-miR-30c-1-3p hsa-miR-30c-2-3p hsa-miR-30c-5p hsa-miR-30d-5p hsa-miR-30e-5p hsa-miR-31-3p hsa-miR-3117-3p hsa-miR-3120-3p hsa-miR-3121-3p hsa-miR-3122 hsa-miR-3124-3p hsa-miR-3125 hsa-miR-3132 hsa-miR-3133 hsa-miR-3134 hsa-miR-3135b hsa-miR-3137 hsa-miR-3138 hsa-miR-3139 hsa-miR-3143
hsa-miR-3145-3p hsa-miR-3147 hsa-miR-3148 hsa-miR-3149 hsa-miR-3150a-3p hsa-miR-3150b-3p hsa-miR-3156-3p hsa-miR-3157-5p hsa-miR-3158-5p hsa-miR-3160-5p hsa-miR-3163 hsa-miR-3164 hsa-miR-3165 hsa-miR-3166 hsa-miR-3169 hsa-miR-3170 hsa-miR-3175 hsa-miR-3178 hsa-miR-3180 hsa-miR-3180-3p hsa-miR-3180-5p hsa-miR-3182 hsa-miR-3183 hsa-miR-3184-5p hsa-miR-3185
hsa-miR-3187-3p hsa-miR-3187-5p hsa-miR-3189-3p hsa-miR-3190-3p hsa-miR-3190-5p hsa-miR-3191-3p hsa-miR-3191-5p hsa-miR-3192-3p hsa-miR-3192-5p hsa-miR-3194-3p hsa-miR-3194-5p hsa-miR-3196 hsa-miR-32-5p hsa-miR-3201 hsa-miR-3202 hsa-miR-320a-3p hsa-miR-320b hsa-miR-320c hsa-miR-320d hsa-miR-320e hsa-miR-324-3p hsa-miR-324-5p hsa-miR-325 hsa-miR-328-3p hsa-miR-329-3p
hsa-miR-329-5p hsa-miR-330-3p hsa-miR-331-3p hsa-miR-335-3p hsa-miR-335-5p hsa-miR-337-3p hsa-miR-338-3p hsa-miR-339-5p hsa-miR-33a-5p hsa-miR-340-3p hsa-miR-342-3p hsa-miR-34a-5p hsa-miR-34b-5p hsa-miR-3529-3p hsa-miR-3605-5p hsa-miR-3606-5p hsa-miR-3609 hsa-miR-3612 hsa-miR-3613-3p hsa-miR-3614-3p hsa-miR-3614-5p hsa-miR-3615 hsa-miR-3616-3p hsa-miR-3616-5p hsa-miR-3617-3p
hsa-miR-3619-5p hsa-miR-362-3p hsa-miR-3620-3p hsa-miR-3621 hsa-miR-3622a-3p hsa-miR-3622a-5p hsa-miR-3622b-3p hsa-miR-363-3p hsa-miR-363-5p hsa-miR-3646 hsa-miR-3650 hsa-miR-3652 hsa-miR-365a-3p hsa-miR-365a-5p hsa-miR-365b-3p hsa-miR-365b-5p hsa-miR-3661 hsa-miR-3662 hsa-miR-3663-5p hsa-miR-3664-3p hsa-miR-3664-5p hsa-miR-3666 hsa-miR-3667-3p hsa-miR-3667-5p hsa-miR-3668
hsa-miR-367-3p hsa-miR-3671 hsa-miR-3672 hsa-miR-3675-3p hsa-miR-3675-5p hsa-miR-3677-5p hsa-miR-3679-5p hsa-miR-3680-3p hsa-miR-3681-5p hsa-miR-3685 hsa-miR-3688-3p hsa-miR-3689a-3p hsa-miR-3689a-5p hsa-miR-3689b-3p hsa-miR-3689b-5p hsa-miR-3689c hsa-miR-3689d hsa-miR-3689e hsa-miR-3689f hsa-miR-3691-3p hsa-miR-3691-5p hsa-miR-370-5p hsa-miR-371a-3p hsa-miR-371a-5p hsa-miR-371b-5p
hsa-miR-372-3p hsa-miR-372-5p hsa-miR-373-3p hsa-miR-373-5p hsa-miR-374a-5p hsa-miR-374b-5p hsa-miR-375-3p hsa-miR-376a-5p hsa-miR-377-3p hsa-miR-377-5p hsa-miR-378a-3p hsa-miR-378a-5p hsa-miR-378j hsa-miR-379-3p hsa-miR-381-5p hsa-miR-382-3p hsa-miR-382-5p hsa-miR-383-3p hsa-miR-383-5p hsa-miR-384 hsa-miR-3908 hsa-miR-3910 hsa-miR-3913-3p hsa-miR-3913-5p hsa-miR-3916
hsa-miR-3920 hsa-miR-3923 hsa-miR-3924 hsa-miR-3925-5p hsa-miR-3926 hsa-miR-3927-3p hsa-miR-3927-5p hsa-miR-3929 hsa-miR-3934-3p hsa-miR-3940-3p hsa-miR-3942-3p hsa-miR-3942-5p hsa-miR-3944-5p hsa-miR-3945 hsa-miR-3960 hsa-miR-3974 hsa-miR-3978 hsa-miR-409-5p hsa-miR-410-3p hsa-miR-411-3p hsa-miR-411-5p hsa-miR-412-3p hsa-miR-421 hsa-miR-423-3p hsa-miR-423-5p
hsa-miR-424-3p hsa-miR-424-5p hsa-miR-4252 hsa-miR-4253 hsa-miR-4255 hsa-miR-4256 hsa-miR-4257 hsa-miR-4258 hsa-miR-4263 hsa-miR-4264 hsa-miR-4267 hsa-miR-4268 hsa-miR-4269 hsa-miR-4270 hsa-miR-4271 hsa-miR-4272 hsa-miR-4273 hsa-miR-4274 hsa-miR-4279 hsa-miR-4282 hsa-miR-4284 hsa-miR-4287 hsa-miR-4291 hsa-miR-4292 hsa-miR-4293
hsa-miR-4295 hsa-miR-4297 hsa-miR-4298 hsa-miR-4300 hsa-miR-4302 hsa-miR-4306 hsa-miR-4307 hsa-miR-4308 hsa-miR-4310 hsa-miR-4311 hsa-miR-4314 hsa-miR-432-3p hsa-miR-432-5p hsa-miR-4320 hsa-miR-4327 hsa-miR-433-3p hsa-miR-4330 hsa-miR-4418 hsa-miR-4421 hsa-miR-4423-3p hsa-miR-4423-5p hsa-miR-4424 hsa-miR-4425 hsa-miR-4426 hsa-miR-4428
hsa-miR-4429 hsa-miR-4430 hsa-miR-4433a-3p hsa-miR-4433a-5p hsa-miR-4433b-3p hsa-miR-4433b-5p hsa-miR-4435 hsa-miR-4436b-3p hsa-miR-4438 hsa-miR-4441 hsa-miR-4443 hsa-miR-4445-3p hsa-miR-4445-5p hsa-miR-4446-5p hsa-miR-4447 hsa-miR-4448 hsa-miR-4451 hsa-miR-4455 hsa-miR-4456 hsa-miR-4457 hsa-miR-4458 hsa-miR-4467 hsa-miR-4468 hsa-miR-4469 hsa-miR-4472
hsa-miR-4473 hsa-miR-4474-5p hsa-miR-4477a hsa-miR-4478 hsa-miR-4480 hsa-miR-4482-3p hsa-miR-4483 hsa-miR-4484 hsa-miR-4485-5p hsa-miR-4486 hsa-miR-4487 hsa-miR-4488 hsa-miR-4491 hsa-miR-4495 hsa-miR-449b-3p hsa-miR-449c-5p hsa-miR-4500 hsa-miR-4502 hsa-miR-450a-1-3p hsa-miR-450a-2-3p hsa-miR-450b-3p hsa-miR-450b-5p hsa-miR-4511 hsa-miR-4514 hsa-miR-4518
hsa-miR-451a hsa-miR-451b hsa-miR-452-5p hsa-miR-4520-3p hsa-miR-4524a-3p hsa-miR-4524a-5p hsa-miR-4524b-3p hsa-miR-4524b-5p hsa-miR-4525 hsa-miR-4529-3p hsa-miR-4530 hsa-miR-4533 hsa-miR-4534 hsa-miR-4537 hsa-miR-4539 hsa-miR-454-3p hsa-miR-455-3p hsa-miR-455-5p hsa-miR-4632-5p hsa-miR-4634 hsa-miR-4635 hsa-miR-4638-5p hsa-miR-4639-3p hsa-miR-4643 hsa-miR-4644
hsa-miR-4645-3p hsa-miR-4647 hsa-miR-4648 hsa-miR-4649-3p hsa-miR-4649-5p hsa-miR-4650-3p hsa-miR-4651 hsa-miR-4652-5p hsa-miR-4654 hsa-miR-4655-5p hsa-miR-4657 hsa-miR-466 hsa-miR-4661-3p hsa-miR-4662a-5p hsa-miR-4662b hsa-miR-4663 hsa-miR-4665-5p hsa-miR-4667-3p hsa-miR-4668-5p hsa-miR-4670-5p hsa-miR-4671-3p hsa-miR-4671-5p hsa-miR-4672 hsa-miR-4677-5p hsa-miR-4678
hsa-miR-4683 hsa-miR-4684-5p hsa-miR-4685-3p hsa-miR-4685-5p hsa-miR-4686 hsa-miR-4689 hsa-miR-4691-3p hsa-miR-4691-5p hsa-miR-4692 hsa-miR-4695-5p hsa-miR-4696 hsa-miR-4697-3p hsa-miR-4697-5p hsa-miR-4698 hsa-miR-4700-3p hsa-miR-4701-3p hsa-miR-4703-3p hsa-miR-4703-5p hsa-miR-4705 hsa-miR-4706 hsa-miR-4707-3p hsa-miR-4709-3p hsa-miR-4709-5p hsa-miR-4710 hsa-miR-4712-5p
hsa-miR-4713-5p hsa-miR-4716-3p hsa-miR-4716-5p hsa-miR-4719 hsa-miR-4721 hsa-miR-4722-3p hsa-miR-4722-5p hsa-miR-4723-3p hsa-miR-4723-5p hsa-miR-4724-5p hsa-miR-4725-3p hsa-miR-4725-5p hsa-miR-4728-5p hsa-miR-4731-3p hsa-miR-4731-5p hsa-miR-4732-5p hsa-miR-4733-3p hsa-miR-4733-5p hsa-miR-4734 hsa-miR-4735-5p hsa-miR-4736 hsa-miR-4738-3p hsa-miR-4739 hsa-miR-4743-3p hsa-miR-4744
hsa-miR-4745-3p hsa-miR-4746-3p hsa-miR-4749-3p hsa-miR-4749-5p hsa-miR-4750-3p hsa-miR-4750-5p hsa-miR-4753-3p hsa-miR-4755-3p hsa-miR-4755-5p hsa-miR-4756-5p hsa-miR-4757-5p hsa-miR-4759 hsa-miR-4760-3p hsa-miR-4761-3p hsa-miR-4762-3p hsa-miR-4763-5p hsa-miR-4766-5p hsa-miR-4767 hsa-miR-4768-3p hsa-miR-4768-5p hsa-miR-4769-5p hsa-miR-4772-3p hsa-miR-4775 hsa-miR-4776-3p hsa-miR-4777-5p
hsa-miR-4778-5p hsa-miR-4779 hsa-miR-4781-3p hsa-miR-4782-5p hsa-miR-4784 hsa-miR-4786-3p hsa-miR-4786-5p hsa-miR-4787-5p hsa-miR-4789-3p hsa-miR-4789-5p hsa-miR-4793-3p hsa-miR-4795-3p hsa-miR-4795-5p hsa-miR-4796-3p hsa-miR-4797-5p hsa-miR-4799-5p hsa-miR-4801 hsa-miR-4802-5p hsa-miR-4803 hsa-miR-483-3p hsa-miR-483-5p hsa-miR-484 hsa-miR-485-5p hsa-miR-486-3p hsa-miR-487a-3p
hsa-miR-487a-5p hsa-miR-487b-5p hsa-miR-490-3p hsa-miR-490-5p hsa-miR-494-3p hsa-miR-495-3p hsa-miR-495-5p hsa-miR-497-5p hsa-miR-5003-3p hsa-miR-5006-3p hsa-miR-5009-5p hsa-miR-500a-3p hsa-miR-500a-5p hsa-miR-500b-3p hsa-miR-5010-5p hsa-miR-5011-5p hsa-miR-502-5p hsa-miR-503-5p hsa-miR-504-3p hsa-miR-5047 hsa-miR-505-3p hsa-miR-505-5p hsa-miR-507 hsa-miR-508-5p hsa-miR-5088-3p
hsa-miR-5089-5p hsa-miR-509-3-5p hsa-miR-509-3p hsa-miR-509-5p hsa-miR-5093 hsa-miR-510-3p hsa-miR-510-5p hsa-miR-5100 hsa-miR-511-3p hsa-miR-512-3p hsa-miR-512-5p hsa-miR-513a-5p hsa-miR-513b-3p hsa-miR-513b-5p hsa-miR-513c-5p hsa-miR-514a-5p hsa-miR-514b-5p hsa-miR-515-5p hsa-miR-516b-5p hsa-miR-5186 hsa-miR-5189-3p hsa-miR-5189-5p hsa-miR-518a-5p hsa-miR-518c-5p hsa-miR-518d-5p
hsa-miR-518e-5p hsa-miR-518f-5p hsa-miR-5191 hsa-miR-5193 hsa-miR-5194 hsa-miR-5195-5p hsa-miR-5197-3p hsa-miR-519a-3p hsa-miR-519a-5p hsa-miR-519b-3p hsa-miR-519b-5p hsa-miR-519c-3p hsa-miR-519c-5p hsa-miR-519d-3p hsa-miR-519d-5p hsa-miR-519e-5p hsa-miR-520a-3p hsa-miR-520a-5p hsa-miR-520b-3p hsa-miR-520c-3p hsa-miR-520c-5p hsa-miR-520d-3p hsa-miR-520d-5p hsa-miR-520e-3p hsa-miR-520f-3p
hsa-miR-520f-5p hsa-miR-520g-3p hsa-miR-520h hsa-miR-522-3p hsa-miR-522-5p hsa-miR-523-5p hsa-miR-524-5p hsa-miR-525-5p hsa-miR-526a-5p hsa-miR-526b-3p hsa-miR-526b-5p hsa-miR-527 hsa-miR-532-3p hsa-miR-539-5p hsa-miR-541-3p hsa-miR-542-3p hsa-miR-543 hsa-miR-544a hsa-miR-545-3p hsa-miR-545-5p hsa-miR-548a-3p hsa-miR-548aa hsa-miR-548ac hsa-miR-548ad-3p hsa-miR-548ae-3p
hsa-miR-548ag hsa-miR-548ah-3p hsa-miR-548ah-5p hsa-miR-548ai hsa-miR-548aj-3p hsa-miR-548aj-5p hsa-miR-548al hsa-miR-548am-3p hsa-miR-548an hsa-miR-548ao-5p hsa-miR-548ap-3p hsa-miR-548aq-3p hsa-miR-548ar-3p hsa-miR-548as-3p hsa-miR-548at-3p hsa-miR-548at-5p hsa-miR-548av-5p hsa-miR-548aw hsa-miR-548ax hsa-miR-548ay-3p hsa-miR-548az-3p hsa-miR-548az-5p hsa-miR-548b-3p hsa-miR-548ba hsa-miR-548bb-3p
hsa-miR-548c-3p hsa-miR-548d-3p hsa-miR-548e-3p hsa-miR-548f-3p hsa-miR-548f-5p hsa-miR-548g-5p hsa-miR-548h-3p hsa-miR-548j-3p hsa-miR-548k hsa-miR-548m hsa-miR-548n hsa-miR-548o-3p hsa-miR-548s hsa-miR-548t-3p hsa-miR-548t-5p hsa-miR-548x-3p hsa-miR-548x-5p hsa-miR-548z hsa-miR-550a-3-5p hsa-miR-550a-3p hsa-miR-550a-5p hsa-miR-551b-5p hsa-miR-552-3p hsa-miR-552-5p hsa-miR-557
hsa-miR-5571-3p hsa-miR-5579-3p hsa-miR-5580-3p hsa-miR-5581-5p hsa-miR-5582-3p hsa-miR-5582-5p hsa-miR-5584-3p hsa-miR-5584-5p hsa-miR-5586-3p hsa-miR-5586-5p hsa-miR-5588-3p hsa-miR-5589-5p hsa-miR-5590-3p hsa-miR-5591-5p hsa-miR-561-3p hsa-miR-561-5p hsa-miR-562 hsa-miR-564 hsa-miR-567 hsa-miR-5680 hsa-miR-5681a hsa-miR-5682 hsa-miR-5683 hsa-miR-5688 hsa-miR-569
hsa-miR-5690 hsa-miR-5691 hsa-miR-5692a hsa-miR-5693 hsa-miR-5694 hsa-miR-5695 hsa-miR-5696 hsa-miR-5697 hsa-miR-5698 hsa-miR-5699-3p hsa-miR-570-3p hsa-miR-570-5p hsa-miR-5700 hsa-miR-5702 hsa-miR-5706 hsa-miR-573 hsa-miR-574-5p hsa-miR-576-3p hsa-miR-576-5p hsa-miR-577 hsa-miR-579-3p hsa-miR-582-5p hsa-miR-583 hsa-miR-586 hsa-miR-587
hsa-miR-588 hsa-miR-589-5p hsa-miR-590-3p hsa-miR-593-3p hsa-miR-593-5p hsa-miR-595 hsa-miR-596 hsa-miR-597-3p hsa-miR-599 hsa-miR-600 hsa-miR-603 hsa-miR-605-3p hsa-miR-606 hsa-miR-607 hsa-miR-6070 hsa-miR-6073 hsa-miR-6074 hsa-miR-6079 hsa-miR-608 hsa-miR-6081 hsa-miR-6083 hsa-miR-6086 hsa-miR-6090 hsa-miR-612 hsa-miR-6124
hsa-miR-6128 hsa-miR-613 hsa-miR-6131 hsa-miR-6134 hsa-miR-615-3p hsa-miR-615-5p hsa-miR-616-5p hsa-miR-617 hsa-miR-619-5p hsa-miR-620 hsa-miR-622 hsa-miR-623 hsa-miR-625-5p hsa-miR-627-5p hsa-miR-628-5p hsa-miR-629-3p hsa-miR-629-5p hsa-miR-631 hsa-miR-633 hsa-miR-634 hsa-miR-635 hsa-miR-636 hsa-miR-640 hsa-miR-642a-5p hsa-miR-642b-5p
hsa-miR-646 hsa-miR-647 hsa-miR-649 hsa-miR-6499-3p hsa-miR-6499-5p hsa-miR-650 hsa-miR-6500-3p hsa-miR-6501-3p hsa-miR-6501-5p hsa-miR-6502-3p hsa-miR-6504-3p hsa-miR-6505-5p hsa-miR-6506-5p hsa-miR-6507-3p hsa-miR-6508-5p hsa-miR-651-5p hsa-miR-6511a-5p hsa-miR-6512-3p hsa-miR-6513-3p hsa-miR-6513-5p hsa-miR-6514-3p hsa-miR-6515-3p hsa-miR-6515-5p hsa-miR-6516-3p hsa-miR-6516-5p
hsa-miR-652-3p hsa-miR-652-5p hsa-miR-653-5p hsa-miR-654-5p hsa-miR-655-5p hsa-miR-656-3p hsa-miR-658 hsa-miR-660-3p hsa-miR-661 hsa-miR-663a hsa-miR-664a-3p hsa-miR-664b-3p hsa-miR-665 hsa-miR-668-5p hsa-miR-670-3p hsa-miR-670-5p hsa-miR-671-5p hsa-miR-6715b-3p hsa-miR-6715b-5p hsa-miR-6716-5p hsa-miR-6720-3p hsa-miR-6720-5p hsa-miR-6724-5p hsa-miR-6726-5p hsa-miR-6727-3p
hsa-miR-6728-3p hsa-miR-6728-5p hsa-miR-6729-3p hsa-miR-6729-5p hsa-miR-6731-3p hsa-miR-6731-5p hsa-miR-6732-3p hsa-miR-6734-3p hsa-miR-6734-5p hsa-miR-6735-5p hsa-miR-6736-3p hsa-miR-6736-5p hsa-miR-6738-5p hsa-miR-6739-3p hsa-miR-6740-3p hsa-miR-6741-3p hsa-miR-6741-5p hsa-miR-6742-3p hsa-miR-6744-3p hsa-miR-6745 hsa-miR-6746-5p hsa-miR-6747-3p hsa-miR-6747-5p hsa-miR-6749-3p hsa-miR-6751-3p
hsa-miR-6752-5p hsa-miR-6753-3p hsa-miR-6754-3p hsa-miR-6754-5p hsa-miR-6755-5p hsa-miR-6756-3p hsa-miR-6756-5p hsa-miR-6757-5p hsa-miR-6758-3p hsa-miR-6760-3p hsa-miR-6762-3p hsa-miR-6763-5p hsa-miR-6765-3p hsa-miR-6766-5p hsa-miR-6767-3p hsa-miR-6768-3p hsa-miR-6768-5p hsa-miR-6769a-3p hsa-miR-6769a-5p hsa-miR-6769b-3p hsa-miR-6769b-5p hsa-miR-6771-3p hsa-miR-6771-5p hsa-miR-6772-3p hsa-miR-6773-3p
hsa-miR-6773-5p hsa-miR-6774-5p hsa-miR-6776-3p hsa-miR-6776-5p hsa-miR-6777-3p hsa-miR-6777-5p hsa-miR-6778-5p hsa-miR-6779-5p hsa-miR-6780a-3p hsa-miR-6780a-5p hsa-miR-6780b-5p hsa-miR-6782-5p hsa-miR-6785-5p hsa-miR-6787-3p hsa-miR-6787-5p hsa-miR-6788-5p hsa-miR-6789-3p hsa-miR-6790-3p hsa-miR-6791-3p hsa-miR-6791-5p hsa-miR-6792-3p hsa-miR-6792-5p hsa-miR-6793-3p hsa-miR-6794-3p hsa-miR-6794-5p
hsa-miR-6795-5p hsa-miR-6799-5p hsa-miR-6801-3p hsa-miR-6802-3p hsa-miR-6804-3p hsa-miR-6805-3p hsa-miR-6807-3p hsa-miR-6807-5p hsa-miR-6808-5p hsa-miR-6809-3p hsa-miR-6810-3p hsa-miR-6810-5p hsa-miR-6811-3p hsa-miR-6812-3p hsa-miR-6814-5p hsa-miR-6815-3p hsa-miR-6816-5p hsa-miR-6817-3p hsa-miR-6818-3p hsa-miR-6820-3p hsa-miR-6821-3p hsa-miR-6821-5p hsa-miR-6823-5p hsa-miR-6825-5p hsa-miR-6826-3p
hsa-miR-6827-3p hsa-miR-6827-5p hsa-miR-6829-3p hsa-miR-6830-5p hsa-miR-6831-5p hsa-miR-6832-3p hsa-miR-6832-5p hsa-miR-6833-3p hsa-miR-6833-5p hsa-miR-6834-5p hsa-miR-6835-5p hsa-miR-6837-3p hsa-miR-6837-5p hsa-miR-6838-5p hsa-miR-6839-3p hsa-miR-6839-5p hsa-miR-6840-3p hsa-miR-6841-3p hsa-miR-6842-3p hsa-miR-6842-5p hsa-miR-6843-3p hsa-miR-6845-3p hsa-miR-6847-3p hsa-miR-6847-5p hsa-miR-6848-3p
hsa-miR-6849-3p hsa-miR-6849-5p hsa-miR-6850-3p hsa-miR-6851-5p hsa-miR-6855-5p hsa-miR-6856-3p hsa-miR-6857-5p hsa-miR-6858-3p hsa-miR-6858-5p hsa-miR-6859-5p hsa-miR-6860 hsa-miR-6861-5p hsa-miR-6862-5p hsa-miR-6864-3p hsa-miR-6865-3p hsa-miR-6867-3p hsa-miR-6867-5p hsa-miR-6868-3p hsa-miR-6869-5p hsa-miR-6870-5p hsa-miR-6871-3p hsa-miR-6871-5p hsa-miR-6873-3p hsa-miR-6875-3p hsa-miR-6877-5p
hsa-miR-6878-3p hsa-miR-6878-5p hsa-miR-6879-3p hsa-miR-6879-5p hsa-miR-6880-5p hsa-miR-6881-3p hsa-miR-6883-5p hsa-miR-6884-3p hsa-miR-6884-5p hsa-miR-6887-5p hsa-miR-6889-5p hsa-miR-6890-3p hsa-miR-6890-5p hsa-miR-6892-3p hsa-miR-6893-5p hsa-miR-6895-3p hsa-miR-6895-5p hsa-miR-7-1-3p hsa-miR-7-2-3p hsa-miR-7-5p hsa-miR-708-5p hsa-miR-7106-5p hsa-miR-7107-3p hsa-miR-7107-5p hsa-miR-7109-3p
hsa-miR-7110-3p hsa-miR-7110-5p hsa-miR-7111-3p hsa-miR-7111-5p hsa-miR-7112-5p hsa-miR-7113-3p hsa-miR-7113-5p hsa-miR-7114-3p hsa-miR-7151-3p hsa-miR-7151-5p hsa-miR-7152-5p hsa-miR-7153-5p hsa-miR-7154-3p hsa-miR-7156-3p hsa-miR-7156-5p hsa-miR-7157-5p hsa-miR-7158-3p hsa-miR-7159-3p hsa-miR-7159-5p hsa-miR-7160-3p hsa-miR-7160-5p hsa-miR-7161-3p hsa-miR-744-3p hsa-miR-744-5p hsa-miR-758-3p
hsa-miR-759 hsa-miR-761 hsa-miR-766-3p hsa-miR-767-3p hsa-miR-769-3p hsa-miR-769-5p hsa-miR-770-5p hsa-miR-7703 hsa-miR-7843-3p hsa-miR-7843-5p hsa-miR-7845-5p hsa-miR-7851-3p hsa-miR-7852-3p hsa-miR-7853-5p hsa-miR-7855-5p hsa-miR-7975 hsa-miR-7977 hsa-miR-8054 hsa-miR-8058 hsa-miR-8063 hsa-miR-8066 hsa-miR-8067 hsa-miR-8068 hsa-miR-8070 hsa-miR-8071
hsa-miR-8072 hsa-miR-8077 hsa-miR-8079 hsa-miR-8082 hsa-miR-8083 hsa-miR-8084 hsa-miR-8085 hsa-miR-8485 hsa-miR-873-3p hsa-miR-873-5p hsa-miR-875-3p hsa-miR-877-3p hsa-miR-877-5p hsa-miR-887-5p hsa-miR-888-3p hsa-miR-890 hsa-miR-891a-3p hsa-miR-892b hsa-miR-9-5p hsa-miR-920 hsa-miR-922 hsa-miR-924 hsa-miR-92a-2-5p hsa-miR-92a-3p hsa-miR-92b-3p
hsa-miR-92b-5p hsa-miR-93-3p hsa-miR-93-5p hsa-miR-937-5p hsa-miR-939-3p hsa-miR-939-5p hsa-miR-940 hsa-miR-942-5p hsa-miR-944 hsa-miR-95-5p hsa-miR-96-3p hsa-miR-98-5p hsa-miR-99a-5p
